# cellular protein metabolic process (GO:0044267)

Organism: Drosophila melanogaster
Source: FlyEnrichr library GO Biological Process 2018
Set type: genes annotated to a Gene Ontology biological process

Genes (131):
Afg3l2, amx, aph-1, Atg10, bonsai, car, CG13096, CG1789, CG31156, cm, Culd, dor, Drice, dx, eEF1alpha2, eIF1A, eIF3m, eIF4E1, eIF4G1, eRF3, Fbxl7, g, hbs, HBS1, hoip,
kuz, Loxl1, Loxl2, lt, lwr, mRpL1, mRpL10, mRpL11, mRpL12, mRpL13, mRpL14, mRpL15, mRpL16, mRpL17, mRpL19, mRpL2, mRpL20, mRpL22, mRpL23, mRpL24, mRpL3, mRpL30, mRpL32, mRpL33, mRpL37,
mRpL38, mRpL39, mRpL4, mRpL40, mRpL41, mRpL42, mRpL43, mRpL51, mRpL52, mRpL55, mRpL9, mRpS10, mRpS11, mRpS14, mRpS16, mRpS17, mRpS18A, mRpS18B, mRpS18C, mRpS2, mRpS21, mRpS22, mRpS24, mRpS25, mRpS26,
mRpS28, mRpS29, mRpS30, mRpS31, mRpS33, mRpS34, mRpS35, mRpS5, mRpS6, mRpS7, mRpS9, mRRF1, Nct, NHP2, ninaG, pelo, pen-2, pix, Psn, Rab5, rb, RpL10Aa, RpL10Ab, RpL24, RpL24-like,
RpL34a, RpL37-2, RpL40, RpL41, RpL7A, RpLP0-like, RpS14a, RpS14b, RpS20, RpS23, RpS27, RpS4, RpS5a, RpS5b, RpS8, S1P, S2P, SCAP, Spase12, Spase22-23, Spase25, Spp, SppL, sta, Sumo,
tko, twr, UbcE2M, Ubi-p5E, ubl, YME1L
